Gene list: mutating
Species: Homo sapiens
Database: Harmonizome dataset Phosphosite Textmining Biological Term Annotations
Set type: biological term
Association: protein-biological term associations by occurrence of biological term in abstracts of publications describing phosphosite on protein
Measurement: association by text-mining

Genes (134):
ABL1 ADRB2 AGTR1 AKT1 ARHGAP22 ASIC1 ATP12A ATP7B BACE1 BAD CACNA1B CACNB1 CASR CCR7 CD300LB CD33 CD4 CD44 CDCA5 CDKN1B CEACAM1 CEBPB CFTR CHEK1 CHEK2
CNR1 CREB1 CRY1 CRY2 CSF1R CTNNB1 CUL5 DDR2 DES DLG1 DROSHA EGFR EIF2AK2 EIF2S1 EIF4E EIF4EBP1 EIF4G1 ELK1 ENAH FASN FGF10 FOS FOSB FOXO4 FXYD1
FYN GABRA1 GABRB1 GATA4 GCSAM GDI1 GMNN GNAI2 GRM7 GSK3A GSK3B H3C1 ITGB3 ITGB4 JAK2 KCNA2 KCNC4 KCNJ1 KCNJ2 KCNMA1 KCNMB4 LPAR1 LRP1 LTB4R MAP3K5
MAPK1 MAPK14 MAPK3 MAPK8 MAPT MOS MYB MYBL2 NOS3 OCLN OLIG1 OLIG2 OPRM1 PAK2 PDGFRA PDGFRB PGK1 POU5F1 PRKAA1 PRKCA PRKD1 PTEN PTK2 PTK2B RACK1
RAF1 RBBP8 RPS6KB1 RXRA RYR2 SCN5A SCNN1B SCNN1G SGK2 SGK3 SH2B1 SHC1 SLC12A1 SLC12A2 SLC5A6 SLITRK1 SMAD3 SOS1 SPRY2 SPTAN1 SRC SSTR2 STAT5A STIM1 STK39
SULT2B1 TNNI3 TP53 TP73 TRIM21 USP8 VCL VDR YBX1
